compound 23n [PMID: 24900877]
Homo sapiens, Probes & Drugs

Targets (6):
- CASP9 (caspase 9): biochemical pActivity 5.3
- EGFR (epidermal growth factor receptor): biochemical pActivity 5.12
- CASP8 (caspase 8): biochemical pActivity 5.17
- DGAT1 (diacylglycerol O-acyltransferase 1): inhibitor; biochemical pActivity 7.19; cellular pActivity 7.19
- PTGIR (prostaglandin I2 receptor): biochemical pActivity 6.0
- INSR (insulin receptor): biochemical pActivity 5.24
